TG(22:1(13Z)/20:0/22:5(4Z,7Z,10Z,13Z,16Z))
Homo sapiens, Harmonizome dataset HMDB Metabolites of Enzymes

Link: http://www.hmdb.ca/metabolites/HMDB51485
Set type: metabolite
Association: protein-metabolite associations by manual literature curation
Measurement: association by literature curation

Genes (34):
APOA1, APOA4, APOA5, APOB, APOC3, APOE, CD36, CEL, CES1, CETP, CPT1A, CPT1B, CPT2, DGAT1, DGAT2, LIPA, LIPC, LIPE, LIPF, LIPG, LPL, MGLL, MOGAT1, MOGAT2, MOGAT3,
MTTP, P4HB, PLB1, PNLIP, PNLIPRP1, PNLIPRP2, PNPLA3, PNPLA4, SLC27A1
